# GOBP_REGULATION_OF_RIBONUCLEASE_ACTIVITY

Organism: Mus musculus
Source: MSigDB 2026.2.Mm, GO biological process

regulation of ribonuclease activity

Members (8):
- Oas1a (2'-5' oligoadenylate synthetase 1A)
- Oas1c (2'-5' oligoadenylate synthetase 1C)
- Oas1d (2'-5' oligoadenylate synthetase 1D)
- Oas1e (2'-5' oligoadenylate synthetase 1E)
- Oas1f (2'-5' oligoadenylate synthetase 1F)
- Oas1h (2'-5' oligoadenylate synthetase 1H)
- Oas3 (2'-5' oligoadenylate synthetase 3)
- Pde3a (phosphodiesterase 3A, cGMP inhibited)

Exact source: GO:0060700
